Organism: Gallus gallus
Source: Gene Ontology annotations
Aspect: molecular function
Evidence codes: IEA electronic annotation; ISS sequence or structural similarity

Genes annotated directly (3):
- SLC1A3 (solute carrier family 1 member 3): enables, IEA
- SLC25A12 (solute carrier family 25 member 12): enables, IEA
- SLC38A2 (solute carrier family 38 member 2): enables, ISS

Further genes annotated to more specific terms (9):
LOC428322 SLC17A8 SLC1A1 SLC1A2 SLC1A4 SLC1A7 SLC25A22 SLC38A6 SLC7A11

GO term: acidic amino acid transmembrane transporter activity
Enables the transfer of acidic amino acids from one side of a membrane to the other. Acidic amino acids have side chains with a negative charge at pH 7.3.
Identifier: GO:0015172
Parent terms: is a amino acid transmembrane transporter activity
Child terms with annotated genes: L-glutamate transmembrane transporter activity (11); L-aspartate transmembrane transporter activity (4)
